brainstem hemorrhage
Mus musculus, Mouse Genome Informatics, Mammalian Phenotype annotations of single-gene genotypes

bleeding into the brain stem

Identifier: MP:0006051
Synonyms: brain stem bleeding; brain stem haemorrhage; brain stem hemorrhage; brainstem haemorrhage
Parent terms: is a intracranial hemorrhage

Genes whose perturbation gives this phenotype (4):
- Cbfb (core binding factor beta): Cbfb<tm1Ppl>/Cbfb<+> PMID:8929537
- Cx3cr1 (C-X3-C motif chemokine receptor 1): Cx3cr1<tm1Litt>/Cx3cr1<tm1Litt> PMID:16675847
- Ndufs4 (NADH:ubiquinone oxidoreductase core subunit S4): Ndufs4<tm1.1Rpa>/Ndufs4<tm1.1Rpa> PMID:20534480
- Parl (presenilin associated, rhomboid-like): Parl<tm1.1Bdes>/Parl<tm1.1Bdes> PMID:30578322
